Organism: Caenorhabditis elegans
Source: WormBase anatomy annotations

Genes expressed here (5):
- elt-6 (Transcription factor elt-6): WBPaper00004833
- hcp-3 (Histone H3-like centromeric protein hcp-3): uncertain, WBPaper00005281
- egl-18 (Putative transcription factor egl-18): WBPaper00004833
- F21D5.9 (C2H2-type domain-containing protein): WBPaper00040986 | enriched, WBPaper00061340
- nhr-2 (Nuclear hormone receptor family member nhr-2): uncertain, WBPaper00002779

Genes expressed here: WBPaper00040986 (8):
- ceh-41 (Homeobox domain-containing protein)
- eef-1A.1 (Elongation factor 1-alpha)
- egl-27 (Egg-laying defective protein 27;GATA-type domain-containing protein)
- myrf-2 (Myelin regulatory factor homolog 2, N-terminal)
- R144.3 (C2H2-type domain-containing protein)
- saeg-2 (Suppressor of activated egl-4 protein 2)
- sup-37 (C2H2-type domain-containing protein)
- zip-8 (bZIP transcription factor 8)

Genes expressed here: enriched, WBPaper00061340 (297):
2L52.1 adt-2 amx-1 ani-1 aqp-6 arrd-1 asfl-1 asp-4 aspm-1 atz-1 B0205.8 bmk-1 brd-1 bub-3 C01A2.1 C03C10.2 C03D6.9 C05A9.2 C06E1.1 C08F1.10 C08F1.6 C15F1.8 C16A3.2 C24F3.2 C24H12.1
C24H12.2 C26E6.12 C33E10.1 C35D6.3 C39B5.2 C40A11.2 C43D7.8 C46C11.4 C47F8.1 C48D1.1 C50F4.6 C53C11.1 C54G4.4 C56G2.15 ccep-135 cdk-1 cdt-1 cec-8 ced-11 ces-1 cfz-2 chmp-7 cht-1 citk-2 cks-1
clec-104 clec-266 cnt-2 cpsf-2 crim-1 csa-1 ctf-4 cutl-20 cutl-29 cya-1 cyb-1 D1007.8 div-1 dpy-28 dpy-31 duxl-1 E01G4.5 edc-4 efhd-1 epg-8 F09G2.2 F11C1.1 F13H8.8 F15A4.2 F21D9.1
F21D9.11 F22D3.5 F22E5.20 F22F4.5 F22G12.3 F23C8.14 F25E5.16 F26F4.8 F29G9.1 F34D6.1 F36H5.13 F39F10.4 F40G9.15 F40G9.6 F43C11.6 F44B9.8 F48E3.6 F53H1.4 F54D12.10 F56A8.4 F58D2.3 fbxa-103 fbxa-184 fbxb-10 fbxb-100
fbxb-102 fbxb-105 fbxb-115 fbxb-15 fbxb-35 fbxb-37 fbxb-41 fbxb-42 fbxb-45 fbxb-50 fbxb-54 fbxb-60 fbxb-61 fbxb-65 fbxb-66 fbxb-7 fbxb-72 fbxb-75 fbxb-76 fbxb-8 fbxb-88 fbxc-18 fbxc-25 fbxc-40 fbxc-51
fkh-3 flh-1 flh-3 gadr-3 gcna-1 gcy-13 gem-4 gfi-3 gogo-1 gos-28 gphr-2 H20J04.6 H24K24.2 hcp-6 her-1 hil-2 hil-3 him-10 his-24 his-32 hlh-16 hmg-1.1 hrpa-1 hst-2 igcm-4
ins-2 ins-3 jmjd-3.2 K01A6.5 K02B12.2 kbp-2 knl-2 kvs-2 lelo-3 lipl-7 lron-11 M01D1.12 M02B7.7 M03B6.4 M106.2 M163.8 mat-3 mcm-7 mdf-2 mdss-1 met-1 mff-1 mfsd-13.1 mix-1 nemp-1
ngn-1 npr-27 nssp-1 nstp-1 orc-3 pak-2 panl-3 pcaf-1 pcmd-1 pie-1 plag-15 ppfr-4 prcc-1 psf-2 pup-2 pygo-1 R04A9.7 R04A9.9 R05H5.7 rga-4 rif-1.1 rnr-2 rol-8 rpn-5 rsa-1
rsa-2 sas-1 sas-5 sdz-14 sdz-5 sft-1 sgo-1 skpo-1 skr-21 smc-3 smc-5 smu-2 spdl-1 sptf-1 sqv-5 srlf-24 sto-1 swsn-9 syx-17 T02G5.14 T04D1.2 T04F8.8 T04H1.5 T05A12.4 T05F1.2
T06A10.107 T10E9.1 T10E9.2 T16A1.10 T19B4.5 T22B7.4 T23C6.4 T24B8.3 T24B8.4 T24C4.2 T25E12.6 T26A5.6 T27A1.2 T27F6.10 T28B8.1 T28C6.10 tag-18 tbb-4 tcl-2 thk-1 tmed-13 top-2 top-3A trt-1 tyms-1
ubc-15 ugt-50 unc-84 W04A8.1 wrb-1 wrm-1 xpc-1 Y102A5C.2 Y106G6D.2 Y106G6H.14 Y111B2A.21 Y119D3B.12 Y119D3B.14 Y15E3A.5 Y17G9B.11 Y17G9B.2 Y20F4.8 Y27F2A.8 Y34B4A.2 Y37E3.30 Y38A10A.7 Y41D4B.17 Y45G5AM.5 Y45G5AM.7 Y46G5A.7
Y46H3C.5 Y47D3A.1 Y47G6A.13 Y47G6A.31 Y51H4A.1 Y51H7C.15 Y53F4B.43 Y58A7A.5 Y69A2AR.28 Y71F9AL.6 Y71F9AL.7 Y71G12B.13 Y75B8A.18 Y79H2A.3 Y82E9BR.1 Y82E9BR.17 Y92H12A.5 Y95D11A.3 zip-4 ZK1248.19 ZK930.6 ztf-14

Structure: ABalppappa
embryonic cell
Identifier: WBbt:0005975
Parent terms: is a embryonic cell
